Monoamine oxidase (MAO)
Therapeutic Target Database, successful target

Synonyms: Human monoamine oxidase

Drugs by highest clinical status
Approved: Ergoloid mesylate (modulator); Moclobemide (inhibitor); Methylene blue; Clorgyline (inhibitor); Phenelzine (inhibitor); Pargyline (inhibitor); Tranylcypromine (inhibitor); Selegiline (inhibitor)
Patented: (-)-deprenyl (inhibitor); Cyclopropylamine derivative 11 (inhibitor); PMID27019002-Compound-20a (inhibitor); Cyclopropylamine derivative 9 (inhibitor); Lazabemide (inhibitor); Cyclopropylamine derivative 13 (inhibitor); Cyclopropylamine derivative 12 (inhibitor); Cyclopropylamine derivative 10 (inhibitor); PMID27019002-Compound-17 (inhibitor); N-(2-phenylcyclopropyl) amino acid derivative 2 (inhibitor)
